# Arp2/3 protein complex

Organism: Dictyostelium discoideum
Source: Gene Ontology annotations
Aspect: cellular component
Evidence codes: IBA biological aspect of ancestor; IDA direct assay; IEA electronic annotation

A stable protein complex that contains two actin-related proteins, Arp2 and Arp3, and five novel proteins (ARPC1-5), and functions in the nucleation of branched actin filaments.

Genes annotated directly (7):
- arcD (actin related protein 2/3 complex, 20 kDa subunit): part of, IDA PMID:17296313; IEA; IBA
- arcB (actin related protein 2/3 complex, 34 kDa subunit): part of, IDA PMID:17296313; IEA; IBA
- arcC (actin related protein 2/3 complex, 21 kDa subunit): part of, IDA PMID:17296313; IEA; IBA
- arcE (actin related protein 2/3 complex, 16 kDa subunit): part of, IDA PMID:17296313; IEA; IBA
- arpC (actin related protein 3): part of, IDA PMID:14710184; IDA PMID:17296313; IBA
- arcA (actin related protein 2/3 complex, 41 kDa subunit): part of, IDA PMID:14710184; IDA PMID:17296313; IEA; IBA
- arpB (actin related protein 2): part of, IDA PMID:17296313; IBA

Identifier: GO:0005885
Parent terms: is a protein-containing complex; part of actin cytoskeleton
